Organism: Bos taurus
Source: Gene Ontology annotations
Aspect: biological process
Evidence codes: ISS sequence or structural similarity

Genes annotated directly (1):
- STAC (SH3 and cysteine rich domain): involved in, ISS

Further genes annotated to more specific terms (3):
- CACNB3 (calcium voltage-gated channel auxiliary subunit beta 3)
- STIM1 (stromal interaction molecule 1)
- SCN1B (sodium voltage-gated channel beta subunit 1)

GO term: positive regulation of cation channel activity
Any process that activates or increases the frequency, rate or extent of cation channel activity.
Identifier: GO:2001259
Synonyms: positive regulation of cation diffusion facilitator activity; positive regulation of nonselective cation channel activity
Parent terms: is a positive regulation of ion transmembrane transporter activity; is a positive regulation of cation transmembrane transport
Child terms with annotated genes: positive regulation of store-operated calcium channel activity (1); positive regulation of voltage-gated calcium channel activity (2); positive regulation of voltage-gated sodium channel activity (1)
